# GSTM3

Organism: Homo sapiens
Source: miEAA, NPInter mature

microRNAs (11):
hsa-miR-4324, hsa-miR-188-3p, hsa-miR-30c-1-3p, hsa-miR-30c-2-3p, hsa-miR-455-3p, hsa-miR-124-3p, hsa-miR-4282, hsa-miR-642a-5p, hsa-miR-3183, hsa-miR-3120-3p, hsa-miR-769-3p
